GPNMB
Homo sapiens, miEAA, NPInter mature

microRNAs (25):
hsa-miR-365a-3p, hsa-miR-411-3p, hsa-miR-23b-3p, hsa-miR-155-3p, hsa-miR-23a-3p, hsa-miR-876-3p, hsa-miR-1264, hsa-miR-23c, hsa-miR-1193, hsa-miR-892c-3p, hsa-miR-374b-3p, hsa-miR-205-3p, hsa-miR-759, hsa-miR-3167, hsa-miR-365b-3p, hsa-miR-935, hsa-miR-500a-3p, hsa-miR-1224-3p, hsa-miR-548d-3p, hsa-miR-325, hsa-miR-4257, hsa-miR-374a-3p, hsa-miR-218-2-3p, hsa-miR-877-3p, hsa-miR-29a-3p
